Organism: Danio rerio
Source: ZFIN single-gene phenotypes, by affected structure or process
Aspect: biological process

Genes whose perturbation gives this phenotype (11):
- apobec2a (apolipoprotein B mRNA editing enzyme catalytic subunit 2a): (decreased occurrence) AB + MO2-apobec2a ZDB-PUB-100511-4
- apobec2b (apolipoprotein B mRNA editing enzyme catalytic subunit 2b): (decreased occurrence) AB + MO1-apobec2b ZDB-PUB-100511-4
- col22a1 (collagen, type XXII, alpha 1): (decreased process quality) AB/TU + MO2-col22a1 ZDB-PUB-131119-10
- dag1 (dystroglycan 1): (disrupted) WT + MO1-dag1 ZDB-PUB-080429-10
- ilk (integrin linked kinase): (disrupted) ilk<hu801/hu801> ZDB-PUB-080429-10
- lamb2 (laminin subunit beta 2): (process quality) lamb2<tm272a/tm272a> ZDB-PUB-090914-39; (process quality) WT + MO3-lamb2 ZDB-PUB-090914-39
- parvb (parvin, beta): (disrupted) WT + MO1-parvb ZDB-PUB-080429-10
- prdm1a (PR domain containing 1a, with ZNF domain): (process quality) prdm1a<tp39/tp39> ZDB-PUB-080519-4
- tbx6 (T-box transcription factor 6): (process quality) tbx6<sa38869/sa38869> ZDB-PUB-201002-172
- tgfbi (transforming growth factor, beta-induced): (disrupted) WT + MO2-tgfbi ZDB-PUB-090106-1
- unc45b (unc-45 myosin chaperone B): (decreased occurrence) unc45b<sb60/sb60>; zf13Tg (AB) ZDB-PUB-100511-4

Phenotype: muscle attachment
The developmental process in which a skeletal muscle attaches to its target (such as bone or body wall).
Identifier: GO:0016203
Parent terms: is a multicellular organismal process; part of skeletal muscle organ development
